phospholipids
Homo sapiens, Harmonizome dataset GAD Gene-Disease Associations

Set type: disease
Association: gene-disease associations curated from genetic association studies
Measurement: genetic association by data aggregation from genome-wide association and other genetic association studies

Genes (32):
ABCB1, ABHD3, AGPAT1, AGPAT3, BEST1, DAGLA, DLG2, EGFL8, ELOVL2, FADS1, FADS2, FEN1, GCKR, ILKAP, ITGA9, LCT, MYRF, NTAN1, OR8I2, PDXDC1, PKD2L1, PNLIPRP2, RUNX1, STIM2, SYCP2L,
SYT9, TMEM229B, TMEM258, TNXB, ZNF512, ZNF600, ZPR1
